Organism: Homo sapiens
Source: Harmonizome dataset GeneSigDB Published Gene Signatures
Set type: PubMedID
Association: gene-PubMedID associations by PubMedID of publication reporting gene signature
Measurement: association by data aggregation

Genes (30):
APC ARHGAP5 DNM1 F2R FOSL2 FRZB GNA13 GPATCH3 GTSF1L IGFBP5 IL1B JUN KPNA2 MMP2 NRG1 PCNA PDGFB PIM1 PKMYT1 PPARD PTGS1 PTN RRM1 SIVA1 SNAI2
TK1 TNFRSF1A TNK1 TPBG TUBA1B

Set: 16476973-Table1
Study: PMID:16476973
Link: http://genesigdb.org/genesigdb/signaturedetail.jsp?signatureId=16476973-Table1
